Gene list: 18723858-Table2
Species: Homo sapiens
Database: Harmonizome dataset GeneSigDB Published Gene Signatures
Study: PMID:18723858
Link: http://genesigdb.org/genesigdb/signaturedetail.jsp?signatureId=18723858-Table2
Set type: PubMedID
Association: gene-PubMedID associations by PubMedID of publication reporting gene signature
Measurement: association by data aggregation

Genes (35):
ACTR3P2, ALDH1A1, AP5M1, ATP1B4, ATP5F1E, ATP6V1G1, BNIP3, BZW1, CD9, CKB, CLEC2B, COQ2, COX7A2, DNAJB4, FEZ2, HSD17B12, IDH1, KCNJ2, KLHL21, LDHB, LIMCH1, LUM, MAOB, MFAP5, PPP2CA,
RANBP6, REV1, S100A4, SEMA3C, SRP9, TFRC, TMEM47, TXNIP, UCP3, ZBED5
